Xanthomonas campestris pv. campestris str. 8004: curated Gene Ontology annotations
Source: UniProt-GOA
Evidence codes: EXP inferred from experiment; IDA direct assay; IEP expression pattern; IMP mutant phenotype; IPI physical interaction; ISS sequence or structural similarity; TAS traceable author statement

effector-mediated perturbation of host innate immune response by symbiont (biological process, GO:0140404)
- xopAC (Uridine 5'-monophosphate transferase): involved in, EXP PMID:23951354

glycerol metabolic process (biological process, GO:0006071)
- glpK (Glycerol kinase): involved in, ISS

positive regulation of DNA-templated transcription (biological process, GO:0045893)
- clp (CRP-like protein Clp): involved in, IEP PMID:18175178; involved in, EXP PMID:18175178; involved in, EXP PMID:22002465

regulation of DNA-templated transcription (biological process, GO:0006355)
- clp: involved in, IMP PMID:20008070

cytoplasm (cellular component, GO:0005737)
- sdhE (FAD assembly factor SdhE): located in, ISS

extracellular region (cellular component, GO:0005576)
- xopAC: located in, EXP PMID:17951377

host cell (cellular component, GO:0043657)
- xopAC: located in, EXP PMID:17951377

host cell plasma membrane (cellular component, GO:0020002)
- xopAC: located in, EXP PMID:23951354

protein-DNA complex (cellular component, GO:0032993)
- clp: part of, IMP PMID:15955530

DNA binding (molecular function, GO:0003677)
- clp: enables, IDA PMID:20008070

DNA-binding transcription activator activity (molecular function, GO:0001216)
- clp: enables, IMP PMID:15955530

DNA-binding transcription factor activity (molecular function, GO:0003700)
- clp: enables, IMP PMID:20008070

L-tryptophan 2,3-dioxygenase activity (molecular function, GO:0004833)
- kynA (Tryptophan 2,3-dioxygenase): enables, ISS

beta-ketoacyl-acyl-carrier-protein synthase III activity (molecular function, GO:0033818)
- fabH (Beta-ketoacyl-[acyl-carrier-protein] synthase III): enables, EXP PMID:27595587

beta-ketodecanoyl-[acyl-carrier-protein] synthase activity (molecular function, GO:0061990)
- fabH: enables, EXP PMID:27595587

cyclic-di-GMP binding (molecular function, GO:0035438)
- clp: enables, IDA PMID:20008070

glycerol kinase activity (molecular function, GO:0004370)
- glpK: enables, ISS

heme binding (molecular function, GO:0020037)
- kynA: enables, ISS

heme oxygenase (decyclizing) activity (molecular function, GO:0004392)
- bphO (Heme oxygenase): enables, ISS

nicotinamide phosphoribosyltransferase activity (molecular function, GO:0047280)
- XC_0719 (Nicotinamide phosphoribosyltransferase): enables, EXP PMID:38429435

protein binding (molecular function, GO:0005515)
- rpfG (Cyclic di-GMP phosphodiesterase response regulator RpfG): enables, IPI with UniProtKB:A0A0H2X359 PMID:20231439; enables, IPI with UniProtKB:A0A0H2X3K2 PMID:20231439; enables, IPI with UniProtKB:A0A0H2X560 PMID:20231439

protein dimerization activity (molecular function, GO:0046983)
- clp: enables, ISS

protein homodimerization activity (molecular function, GO:0042803)
- hemF (Oxygen-dependent coproporphyrinogen-III oxidase): enables, ISS

transaldolase activity (molecular function, GO:0004801)
- tal (Transaldolase): enables, ISS

transcription cis-regulatory region binding (molecular function, GO:0000976)
- clp: enables, IMP PMID:15955530

transferase activity (molecular function, GO:0016740)
- xopAC: enables, TAS PMID:23951354
